Midbrain, sensory related
Mus musculus (genes given as human orthologs), Harmonizome dataset Allen Brain Atlas Adult Mouse Brain Tissue Gene Expression Profiles

Set type: tissue
Association: gene-tissue associations by differential expression of gene across tissues
Measurement: gene expression by in situ hybridization

High expression (186):
ADAMTS9, SAMD11, PIGC, UBQLN2, DDO, CASP2, PSMB11, SOX14, MRGPRX4, IFNA4, GIPC2, ACTBL2, NHERF4, CPLX3, RDM1, MINPP1, RNF144A, TNFRSF11A, AQP2, ELMOD2, ZNF800, BCLAF3, ATP7B, CXXC4, SLC66A1,
SEMA3F, PRSS27, CASP8, FAM3B, OPLAH, SPECC1L, NEK8, ANXA1, YEATS4, RCN3, GPAM, SEPTIN1, OR6S1, ZNF467, HYKK, HTRA2, FANCB, GBP2, TMEM39A, SLC12A5, NAA50, ELP4, IRGC, TIPE1, MEIS3,
SACK1F, HAUS7, STMND1, PRKAG3, APOH, TYRP1, KEL, LRIT1, PPP1R35, TKTL2, CD3G, TCEAL7, SHARPIN, LAS1L, DDIAS, ZNF426, WBP2NL, ITGAD, MEI1, PLXNA1, DOCK11, PFAS, SIRT1, KIRREL1, LRIG3,
FAT4, SH2D3C, SLC27A3, ANGPT4, CIB1, RASGRP2, DYDC1, YES1, DEPDC1, LITAF, SERPIND1, RAG2, NCF2, FAAP24, SLC39A4, EDEM2, SERPINA11, ATOH8, NUDT16L1, TRIM10, CARS1, C14orf93, KAT2B, PITX1, NKAIN3,
PLA2G4B, SP1, LOC102723903, NDUFA1, OTX2, PGC, ARNT, KCNN4, TREH, SIN3A, THBS1, MARCHF4, RPP25, EDN2, FANCC, PIM3, ABRAXAS1, CAVIN1, FABP6, SLC61A1, SLC47A1, OR3A3, ZFPM2, SMARCD3, LIMS2,
ALOXE3, MAFF, TMEM221, KRT71, SPTBN4, TRIM6-TRIM34, HABP4, ADPGK, SRSF11, PPA2, RUNDC3B, YARS2, LSR, MRC1, OR6N1, CA5B, SMC4, PCED1B, NFKB2, EDNRA, BCLAF1, STX3, ACOT9, JSRP1, CCR8,
NT5C2, ITGA8, C7, SERPINB12, CYP4A11, CYP4F12, LRRC14B, ZBTB7A, SLFN5, ELP6, HOXD4, MAB21L1, SOX15, NUP35, RBM34, CNTN6, ID3, SSC4D, ZNF804B, RAD23B, MEOX1, PTPN13, OR1L6, RHBDL3, DPP3,
GRIP2, GABRB2, SMC1A, ZFP41, KDM4D, KLF15, METTL5, PHLDB2, SH3BP2, HS1BP3, LRRC19

Low expression (405):
AURKB, GOLGA4, DNASE1, ACTN4, NUP43, DSC2, APH1A, YAP1, PRKCA, CDCA7, DNAJA4, SLC13A1, TFF3, LIPT1, DNAJC16, GASK1A, RNF224, LAD1, TP53INP1, GNPNAT1, RCCD1, LMX1B, IFT52, CLPTM1L, NMB,
MTAP, SHROOM1, JMJD8, SMG5, CLOCK, LAPTM5, PRC1, OSGIN1, VIPR2, EGF, TMEM39B, MIA2, FFAR2, DCAF10, ZNF488, CWC25, OS9, THOP1, L2HGDH, SNRNP27, SYT4, CASP6, FGF3, NFE2L2, TMA16,
C19orf47, SPACA1, ZBTB48, GRIN3B, TFPI2, SNX8, NAPEPLD, RABL2A, APOL6, THRA, C1QTNF6, USP48, CYTIP, ARF3, SLC4A8, APOM, ZHX3, BACE2, ASCC3, SOX11, MAB21L3, NUDT1, CIAO2A, RBBP6, TRHR,
CAMSAP1, VPS54, LARP1, MGAT4A, TRMT5, PIBF1, IL1A, CDA, IRF6, GCNT1, CNOT1, NAA16, CRB1, WEE2, ELF2, HARS1, GPR35, ASCC2, RYR3, MYO5B, TSHR, SLC2A10, WDHD1, SMIM8, SRPX,
ILKAP, PDSS2, IPO13, RPS13, RIOX2, XRCC6, HAUS8, PRELID3B, PPP1R3A, TRMT6, PHOSPHO2, EARS2, CDC42BPG, NCSTN, FOXB1, PLBD1, ISLR2, NHLRC3, NBR1, PEAK1, SEMA4A, CCDC181, ENO4, CFAP68, BARD1,
AKNAD1, VPS13C, ADAMTS1, GPRC5A, WDR41, C3orf38, QTRT1, STEAP4, SMIM20, USP16, ADGRF1, OMA1, PRR15L, LMAN2L, ZNF362, P2RX3, CHCHD5, SRMS, NUF2, GDAP2, OOEP, PLIN1, TOP3B, SPINDOC, IL17F,
SRBD1, RMND5B, WBP4, TTC12, CDC34, HLCS, GHRL, DNAH10, LIAS, SPRYD4, ABHD5, NLE1, ACADS, FOXM1, RWDD2B, OXT, RALA, KGD4, KLHL25, TSR3, KTI12, ENTPD5, FBXO8, LHX4, FOXD3,
DMBX1, CNR2, FAM149B1, ZC3H8, NPHP4, GSDMA, DCAF5, MLF1, SEMA5B, DEDD, MAPK1IP1L, GLS, LTO1, TRAPPC2L, RNF138, LRRIQ4, AQP9, HCRT, EIF2B4, TOMM6, YBEY, DEPDC7, DPM3, TMEM128, RUNX1,
ACVR1C, EFNA4, MIS18BP1, CLDN14, ARHGDIA, SF3A1, GHRHR, ISG20L2, NTF3, TGFBR1, SH3GL3, GLB1L2, TNFRSF8, GCC2, MEP1A, MARCO, ZSCAN21, LAT, TXNRD3, RPN1, ZXDC, CDH16, CFAP77, AKAP8, XXYLT1,
CLEC1B, EMC6, TXNDC9, MRPS12, MRPL27, PAX8, PTGER2, SLC31A1, NDUFAF1, TMEM87A, CRH, MOB3A, BNIPL, HEXD, GNG4, DDX19B, REXO2, ALK, ALDH18A1, FASTKD4, CAMK1D, ZNF654, CEP68, PLXNA3, RAB3B,
ZFAND2B, NAB1, CLDN1, NDP, GALNT11, RNF121, WNT7B, RAD54L, METTL6, RPL18A, CPA5, TMEM186, LIMK1, RORC, RCSD1, TRIR, CLDN8, ABCD4, PLA2G2C, CS, POC1A, GPR65, TECTA, KRT23, PLET1,
COX15, NIPSNAP3A, MYH7, TRPM1, ENTPD8, TMEM53, EXOSC6, AP3S1, MVD, ERICH1, BCKDK, PON3, SCARA5, CRTC2, YDJC, TBXAS1, RPL7L1, PMCH, ZNF410, RNPS1, CALN1, OR2T8, CHST9, EFNA3, G6PC1,
GNRH1, EVI2B, TPP2, CORIN, MLANA, RAMP3, TERF1, FHAD1, ATP10B, ZFAND5, NELFE, PSTPIP2, ZBTB39, TSPAN4, F2, SAA1, DPH7, PEX14, C1QTNF7, EIF2B2, EML6, PGLYRP3, PRPSAP1, NAA60, BRAT1,
PCNA, SAMD4B, ALG6, NRF1, TSSK3, CDRT4, PI4K2B, CD226, GNPDA1, CASK, LINS1, TEX28, GJB5, DBH, LIG1, ZAN, RPS6KB1, IKZF3, OCRL, NUCB2, ACSL4, GRM2, LRRC57, TMEM248, TM7SF3,
TATDN3, MICAL2, GPR84, NFU1, MEF2B, RALGPS2, VKORC1L1, PAN3, TMEM205, YBX1, EGR4, TSHB, TIPIN, BNIP1, DNAJB4, CHRNA1, AANAT, OSTC, CMPK1, ZKSCAN8, BCL2L2, MAPRE1, UGT1A3, C14orf180, FRZB,
CCDC146, AVP, LDLRAP1, PRKCZ, DND1, TAS1R2, LCMT1, KISS1, BBOX1, GTF3C2, ACOXL, FIS1, CD3E, SMC5, NGFR, SLC22A1, EXOC7, ABHD16A, SLC18A3, KISS1R, LCK, MCRS1, FBXO6, BID, SLC22A14,
PLEKHA1, PAFAH2, INTS2, ELOC, VASH2
